Organism: Homo sapiens
Source: miEAA, miRBase Cluster precursor

microRNAs (2):
hsa-mir-9902-1 hsa-mir-9902-2

microRNA set: chr12 122695907 122709424
